# PMC7093963-12915 2020 764 MOESM3 ESM.xlsx-Down Regulated-Gene

Organism: Homo sapiens
Source: Enrichr library Rummagene signatures
Set type: gene sets mined from supplementary tables of open-access papers
Resource: https://rummagene.com/

Labelled down (139):
COL15A1, PLAT, MMD, CARD6, DIRAS1, ITGB2, FGFR4, TDRKH, CCDC33, FAM117B, IFITM1, CHRNA9, CSRP2, LRRC3, MIMS2, KLF5, GLI3, INHA, S100A14, PRSS8, ELK3, STRA6, CRACD, PFKFB4, ALDOC,
HDAC5, SOWAHC, RAB29, LRP4, ZP3, PADI3, HSD17B8, NDRG1, RCN3, KIF3C, H1-0, SH2B3, RAP2A, HBE1, TNNT1, CCDC112, LRFN1, HEY1, DBT, SYT17, EGLN3, TMEM45A, DES, SRCIN1, MARCKSL1,
ZNF558, POLR3G, F2R, SLC6A6, FZD10, NES, DLG3, DNAAF3, SCARA5, ADGRG3, EPOP, LOXL2, RNF125, LOX, VEGFA, FCHO1, AMER1, SHMT2, DNAH2, NAGA, DYNC2H1, AOC3, PRDM1, RHOQ, VMA21,
HK2, HNRNPH2, DDIT4, ALOX15B, RTN4RL2, COXFA4L2, NXPH4, PRXL2A, NFE2, RAB3D, PPFIA4, MAP3K13, PPT1, SINHCAF, SLC2A3, HORMAD1, SERPINB2, AK4P3, ACSL1, SLC44A1, ETV4, IGF2BP2, C1RL, PLEKHA5, FAM241A,
REPS2, TNFRSF13C, FAM81A, NREP, BNIP3, ARNT2, JAK3, IFITM3, TBC1D30, TGFBR1, BNIP3L, PLA2G12A, SLC25A23, SLC2A14, C1QL1, PDE4A, GDPD1, CFI, AK4, SYNGR3, RASD2, RTN2, ABHD17C, DEPTOR, SLC2A4,
LPCAT4, DIXDC1, HES7, STC1, KIAA1143, PLIN2, PTPN18, LYRM7, RNF43, ANGPTL4, MXI1, GREB1, HILPDA, ZNF557

Study: PMC7093963
